Set: Gynandroblastoma ORPHA:99914
Species: Homo sapiens
Database: Enrichr library Orphanet Augmented 2021
Set type: genes associated with a disease
Resource: http://www.orphadata.org/

Genes (101):
AKAP11, PARGP1, SETD2, MAP3K2, LCOR, HELZ, TET2, CEP350, ZBTB37, KAT6A, VPS13B, BDP1, BPTF, APC, CEP192, ALMS1, KANSL1L, NUFIP2, TRIM33, DMXL1, ARFGEF1, SMG1P1, CHD9, BLTP1, SETX,
MGA, ZNF292, BTAF1, DICER1, MON2, MED13L, PBRM1, BOD1L1, ATG2B, RNF169, MYSM1, MYCBP2, UBN2, NCOA2, RELCH, UBR3, SENP6, ZNF518A, VPS13A, PHIP, BRWD1, INO80D, FRYL, NIPBL, PCNX1,
ARID2, RC3H1, PCM1, PHF3, PRR14L, JMJD1C, ATRX, BRWD3, SHPRH, NIN, ZNF236, HERC1, DMXL2, ZMYM2, CHD1, BIRC6, PIKFYVE, ZNF638, CREB1, N4BP2, ERCC6L2, BRAF, NSD3, RIF1, DOP1A,
USF3, RANBP2, RALGAPA1, SMG1, ATAD2B, TAOK1, MED13, USP24, BAZ2B, VPS13C, TNKS2, ASH1L, SOS2, LTN1, LATS1, KIDINS220, UBR5, TAF1, ATM, XRN1, KMT2C, DYRK1A, SPG11, DDX17, USP34,
GPATCH2L
